positive regulation of lipid biosynthetic process
Xenopus laevis, Gene Ontology annotations

Any process that activates or increases the frequency, rate or extent of the chemical reactions and pathways resulting in the formation of lipids.

Identifier: GO:0046889
Synonyms: positive regulation of lipid anabolism; positive regulation of lipid biosynthesis; positive regulation of lipid formation; positive regulation of lipid synthesis; positive regulation of lipogenesis; up regulation of lipid biosynthetic process
Parent terms: is a positive regulation of biosynthetic process; is a positive regulation of lipid metabolic process; is a regulation of lipid biosynthetic process
Regulates: positively regulates lipid biosynthetic process
Child terms with annotated genes: positive regulation of triglyceride biosynthetic process (2); positive regulation of steroid biosynthetic process (1); positive regulation of fatty acid biosynthetic process (1)
Aspect: biological process
Evidence codes: ISS sequence or structural similarity

Genes annotated directly (1):
- akt1.S (AKT serine/threonine kinase 1 S homeolog): acts upstream of or within, ISS

Further genes annotated to more specific terms (4):
- plaa.S (phospholipase A2-activating protein S homeolog)
- ctdnep1.L (CTD nuclear envelope phosphatase 1 L homeolog)
- fgf1.L (fibroblast growth factor 1 L homeolog)
- cnep1r1.S (CTD nuclear envelope phosphatase 1 regulatory subunit 1 S homeolog)
